Organism: Mus musculus
Source: Enrichr library MGI Mammalian Phenotype Level 4 2024
Set type: genes associated with a phenotype
Resource: http://www.informatics.jax.org/

Genes (589):
Aadac, Abca5, Dcc, Abcg8, Abhd17c, Abl1, Abtb1, Ace2, Acvr2b, Adamts1, Adar, Adarb2, Adgrf1, Adk, Adrb2, Afap1l2, Afdn, Agbl4, Agpat2, Agpat5, Agtpbp1, Agtr1a, Ahr, Aif1l, Ak7,
Akap13, Alkbh1, Aloxe3, Alpl, Amelx, Amtn, Ank1, Anxa1, Ap4e1, Apbb1ip, Apcdd1, Apcs, Apobec1, Arf4, Arg2, Arhgef2, Arid1b, Asb4, Ascl5, Bnc1, Asic3, Asxl1, Atf2, Atp1a1, Atp4a,
B3gnt5, Baz2a, Bcl2, Bcl2l11, Bcl2l12, Bcl6, Bdp1, Bicdl1, Bloc1s6, Bmf, Bnip3l, Bnip5, Brwd1, Btbd16, Btbd17, Btbd18, Btbd7, C1ORF21, C1ql2, C1qtnf1, C4ORF19, C9orf72, Ca6, Cacna1c, Cacna1i,
Cacna2d1, Cacna2d2, Calb1, Camk1d, Camk4, Cand1, Canx, Casp14, Cbl, Ccdc110, Ccdc198, CCL21, Ccn3, Ccno, Ccr2, Ccr3, Ccr6, Cd24a, Cd27, Cd38, Cd4, Cd47, Cd5, Cdca7l, Cdh11,
Cdk12, Cdk6, Cdkl2, Cdkn1a, Cdkn1b, Cdkn2a, Cdkn2b, Celsr1, Cep76, Cer1, Cfap161, Cfd, Champ1, Chd2, Chd5, Chd6, Chmp2b, Chordc1, Chst2, Chsy1, Chuk, Churc1, Cimap1b, Clasp1, Clcnka,
Cln8, Clrn1, Cngb3, Cnr2, Cobll1, Col10a1, Col27a1, Cops8, Cpne5, Crlf2, Crmp1, Crocc2, Csf1r, Csmd3, Csnk2a2, Cst6, Ctsg, Cul5, Cul9, Cwc22, Cxadr, Cxcr4, Cyb561d2, Cyld, CYP2AB1P,
Dach2, Dact2, Dcaf8, Dck, Dgcr2, Dhcr7, Diaph1, Disc1, Dkc1, Dnaaf4, Dnah11, Dnah5, Dnajc15, Dnase1l2, Dnmbp, Dock2, Dohh, Drgx, Duox2, Dusp8, Ebf1, Ebf2, Efemp1, Eif2a, Eif2ak2,
Eif2s1, Eif2s2, Eme1, Enkur, Enpp1, Epha3, Epha6, Ephb1, Eppin, Ercc1, Erg, Etnk1, Ets1, Evc2, Extl3, Eya2, Fa2h, Fah, Faim2, Fam120c, Fam167a, Fam185a, FAM209A, Fam53a, Fam81a,
Fat3, Fbxl3, Fbxo25, Fbxw20, Fbxw9, Fcrla, Fer, Fgd5, Fgf14, Fgf20, Fkbp11, Fkbp4, Flt3, Flvcr1, Fmo3, Fmo5, Fos, Foxn1, Foxp3, Foxr1, Fsd2, G2e3, Gabra5, Gak, Gapvd1,
Garem1, Gata1, Gba1, Gdf1, Gdf11, Gdf6, Gdpd5, Gjb4, Gna15, Gnai1, Gnl2, Gnptab, Golph3, Gp2, Gpatch3, Gpatch4, Gpc1, Gpr83, Grik3, Grik5, Gsg1l, Gstm4, GULOP, Gsr, Hacd3,
Hcls1, Hddc3, Hephl1, Hhip, Hif1an, Hk1, HLA-DQB1, Hormad2, Hs3st3b1, Hsd17b4, Ica1, Icosl, Idh3g, Ifng, Ighm, Iglon5, Ikzf1, Il10rb, Il17rc, Il18bp, Il1r1, Il2, Il2ra, Il9, Inca1,
Inpp5j, Invs, Irag1, Irf4, Itgb2, Itpr3, Jak2, Jak3, Katnal1, Kbtbd11, Kcna10, Kcnh8, Kcnn4, Kcnt1, Kif13a, Kl, Klf13, Klhl1, Klhl6, Klk8, Krt1, Krt72, Larp1, Lat, Lbr,
Lemd2, Lgi3, Lgmn, Lgr6, Lhx5, Lipa, Lipt1, Lmod3, Loricrin, Lox, Lrig3, Lrrc17, Lrrc8c, Lrrtm2, Lta, Ltb, Ltbr, Luc7l, Lyn, Maf, Malrd1, Man2a1, Map3k14, Mapkapk3, Marchf3,
Marveld3, Mboat2, Mc5r, Mcidas, Med28, Mei4, Meis3, Metrn, Mettl14, Mfge8, Mfsd8, Mgst2, Mid1, Mid2, Mitf, Mllt10, Mmab, Mmp13, Mmp2, Mmp20, Mogat2, Mpv17l2, Msi2, Mtap, Psap,
Myb, Myct1, Naa10, Naa50, Nalcn, Nav1, Ncf1, Ncoa2, Ncor2, Nfil3, Nfkb2, Niban1, Nkx2-3, Nnmt, Nodal, Nol3, Nos3, Npy1r, Nsa2, Nsmce1, Nt5e, Ntn4, Nub1, Nucb1, Odad3,
Id3, Ormdl3, Otop1, Otulin, Pabir2, Pabpc5, Padi4, Pals2, Pank2, Parp1, Parva, Pcgf2, Pdcd6ip, Pdcd7, Pde5a, Pdha2, Pdk2, Pdlim7, Peli1, Pfdn1, Pglyrp4, Phactr1, Pi16, Pierce1, Pign,
Pikfyve, Pitx2, Pja2, Pknox2, Pla2g15, Pla2g5, Plcb1, Plcb2, Plce1, Pld4, Plxna4, Plxnc1, Podxl2, Pole2, Polq, Pomc, Ppia, Ppm1n, Ppp2r5c, Ppt1, Ppt2, Prdm13, Prdm8, Prdx1, Prkab1,
Prkdc, Prl3d1, Prnp, Proser2, Prss21, Prss33, Prss35, Psca, Psd, Psmb11, Pspc1, Pstpip1, Ptchd1, Ptf1a, Ptgis, Ptp4a3, Ptpn2, Ptprz1, Pum1, Pura, Rac1, Rad50, Radil, Rag2, Rasa3,
Rbbp4, Rbm10, Rbm22, Reg3a, Rel, Rela, Reln, Retreg2, Rffl, Rfk, Rgs13, Rnd2, Rnf10, Rnf168, Rnf5, Rnft2, Ror1, Rpe, Rpl12, Rps19bp1, Rtn4rl2, Rttn, Rubcn, Rufy4, Ryk,
S100a3, Sack1b, Sacs, Cd36, Scarf1, Scg5, Sele, Selp, Serpinf1, Sfn, Sharpin, Six1, Skic8, Slc11a1, Slc12a5, Slc20a1, SLC22A10, Slc26a9, Slc29a3, Slc2a10, Slc37a2, Slc37a4, Slc38a7, Slc3a1, Slc51b,
Slit2, Smg6, Socs1, Sox14, SPDYE1, Sphk1, Spi1, Spmip2, Spo11, Spred1, Spred2, Spta1, Sptan1, Spz1, Srd5a2, Ssr1, Sstr2, St8sia6, Stag1, Steap3, Stim1, Sting1, Sugp1, Sult1a1, Syngr1,
TAAR8, Tas2r142-ps5, Tbx3, Tcaf2, Tcf21, Tcirg1, Tet2, Tgfbr3, Thbd, Thbs2, Thoc1, Thop1, THUMPD3-AS1, Timm13, Tiparp, Tle3, Tle4, Tmcc2, Tmem248, Tmem45a, Tmsb4x, Tnf, Tnfaip8l2, Tnfrsf13b, Tnfsf11,
Tnn, Top2b, Tox, Tph2, Tppp3, Traf6, Trappc1, Trappc2l, Trp53, Tspan32, Tspan33, Twist2, Ube2n, Ubqln4, Ubtf, Ulk3, Vamp4, Vcan, Vhl, Vldlr, VNN3P, Vrk3, Wdfy3, Wipi1, Wnt2b,
Xpo5, Xrcc5, Zbed4, Zbtb16, Zc3h8, Zfand6, Zfat, Zfp142, Zfp281, Zfp354a, Zfp488, Zfpm1, Zic2, ZNF236

Gene set: Abnormal Spleen Morphology MP:0000689
